ceramide metabolic process
Mus musculus, Gene Ontology annotations

The chemical reactions and pathways involving ceramides, any N-acylated sphingoid.

Identifier: GO:0006672
Synonyms: ceramide metabolism
Parent terms: is a sphingolipid metabolic process
Child terms with annotated genes: ganglioside metabolic process (30); glycosylceramide metabolic process (15); ceramide biosynthetic process (67); ceramide catabolic process (21)
Aspect: biological process
Evidence codes: IBA biological aspect of ancestor; IDA direct assay; IEA electronic annotation; IMP mutant phenotype; ISO sequence orthology; ISS sequence or structural similarity; TAS traceable author statement

Genes annotated directly (17):
- Abca12 (ATP-binding cassette, sub-family A member 12): involved in, IMP PMID:20489143; ISS; IEA; ISO
- Smpd5 (sphingomyelin phosphodiesterase 5): acts upstream of or within, IDA PMID:20378533
- Cert1 (ceramide transporter 1): acts upstream of or within, IMP PMID:19139267 | involved in, ISO
- Plpp1 (phospholipid phosphatase 1): acts upstream of or within, TAS PMID:10425403 | involved in, IDA PMID:10359651; ISO; IEA
- Cerk (ceramide kinase): acts upstream of or within, ISO PMID:11956206 | involved in, ISS; IBA; IEA; ISO
- Smpd2 (sphingomyelin phosphodiesterase 2, neutral): involved in, IDA PMID:9520418; IEA
- Asah2 (N-acylsphingosine amidohydrolase 2): involved in, ISS; ISO
- Fut7 (fucosyltransferase 7): involved in, ISO
- Psap (prosaposin): acts upstream of or within, IMP PMID:15345707; IMP PMID:17353235
- Smpd3 (sphingomyelin phosphodiesterase 3, neutral): acts upstream of or within, IMP PMID:22383528; IMP PMID:23046545
- Ormdl2 (ORM1-like 2 (S. cerevisiae)): involved in, ISS; IBA; IEA; ISO
- Tm9sf2 (transmembrane 9 superfamily member 2): involved in, IEA; ISO
- Ormdl3 (ORM1-like 3 (S. cerevisiae)): involved in, ISS; IBA; IEA; ISO
- Vapa (vesicle-associated membrane protein, associated protein A): involved in, ISO
- Smpd1 (sphingomyelin phosphodiesterase 1, acid lysosomal): acts upstream of or within, IMP PMID:23046545
- Ormdl1 (ORM1-like 1 (S. cerevisiae)): involved in, ISS; IBA; IEA; ISO
- Pla2g15 (phospholipase A2, group XV): acts upstream of or within, IDA PMID:11790796 | involved in, IDA PMID:16837646; IDA PMID:20410020; IBA; ISO; 1 more

Genes annotated directly: involved in, ISS; IEA; ISO (4):
Sgpl1 Plpp3 Plpp2 Cln8

Genes annotated directly: involved in, IEA (4):
St6galnac6, Acer2, Acer1, Acer3

Further genes annotated to more specific terms (80):
St8sia6 Sptlc3 B4galnt1 Ace2 Abca2 Gba2 Fa2h Cyp4f39 Hexb Sptlc2 St3gal1 Neu3 Asah1 Neu4 Glb1 Neu2 Degs1 Aloxe3 Gba1 St3gal3 Mecr St6galnac3 Kdsr Gzmb Ugt8a
St8sia2 B3galt2 Cers6 Pnpla1 P2rx1 Casp7 Sgms1 Hexa Tlcd3b Cln6 Lct Gal3st1 Samd8 Gzmc Sptlc1 Cers1 Agk Arsa B3galt1 Cers2 B4galt3 Smpd4 St8sia3 Cers3 Sptssb
Alox12b Cers4 Degs2 St6galnac1 Sptssa Prf1 Neu1 Itgb8 Gm6993 Gsdmd B4galt5 Gla St3gal2 Cers5 Galc Cel Gm2a P2rx7 Degs1l B4galt4 B4galt6 Ugcg St6galnac4 St6galnac5 Elovl1
B3galt4 Sgms2 Naglu Casp1 St8sia4
